Organism: Homo sapiens
Source: Enrichr library Rummagene kinases
Set type: gene sets mined from supplementary tables of open-access papers
Resource: https://rummagene.com/

Genes (77):
ALK, ARAF, ARHGEF3, AURKA, BCORL1, BORCS8-MEF2B, BRAF, BUB1, CCNB3, CD1D, CDC42, CDKN1A, CHEK1, CREB3L2, CTCF, CYP17A1, DGCR8, DYNC1H1, EP300, EPHA8, ERCC3, ETV5, FANCC, FARP1, FGF1,
FGF23, FGFR2, FLT3, FUBP1, GATA4, GNA13, H3-3A, H3-5, HMGA1, IDH1, IL7R, JAK2, KDM6A, KMT2D, LRP1B, MAPK1, MEF2B, MR1, MTG1, MYCN, NECTIN4, NKX2-1, NRAS, NTRK1, PAK1,
PAX5, PDGFRA, PIK3CA, PKN1, POT1, PRKCI, PTK2, RAD51, RANBP2, REL, RHOA, RSPO2, SDHB, SGK1, SLX4, SMO, SPOP, STAG2, SYK, TENT5C, TGFBR1, TNFRSF19, TPMT, TYK2, WEE1,
XRCC3, ZNF750

Set: PMC9046571-Table 1.docx-0-ACVR1B ACVR1B
Study: PMC9046571
